19881313-Table1d
Homo sapiens, Harmonizome dataset GeneSigDB Published Gene Signatures

Study: PMID:19881313
Link: http://genesigdb.org/genesigdb/signaturedetail.jsp?signatureId=19881313-Table1d
Set type: PubMedID
Association: gene-PubMedID associations by PubMedID of publication reporting gene signature
Measurement: association by data aggregation

Genes (22):
- APEX1 (apurinic/apyrimidinic endodeoxyribonuclease 1)
- ATN1 (atrophin 1)
- CALB2 (calbindin 2)
- EEF1B2 (eukaryotic translation elongation factor 1 beta 2)
- HES1 (hes family bHLH transcription factor 1)
- ID2 (inhibitor of DNA binding 2)
- IRF9 (interferon regulatory factor 9)
- LAMP2 (lysosome associated membrane protein 2)
- PCOLCE (procollagen C-endopeptidase enhancer)
- PRR3 (proline rich 3)
- PTPRM (protein tyrosine phosphatase receptor type M)
- RAD23A (RAD23 nucleotide excision repair protein A)
- RPL12 (ribosomal protein L12)
- RPL28 (ribosomal protein L28)
- RPL29 (ribosomal protein L29)
- RPL9 (ribosomal protein L9)
- RPLP1 (ribosomal protein lateral stalk subunit P1)
- RPS12 (ribosomal protein S12)
- RPS15 (ribosomal protein S15)
- TBCE (tubulin folding cofactor E)
- TUFM (Tu translation elongation factor, mitochondrial)
- YWHAZ (tyrosine 3-monooxygenase/tryptophan 5-monooxygenase activation protein zeta)
